Relations of Homo sapiens FAM120C in curated interaction databases, through Pathway Commons

FAM120C interacts with ADARB2 (HPRD) [PMID 17000644]; AGO1 (BioGRID) [PMID 29395067]; AGO2 (BioGRID) [PMID 29395067]; AGO3 (BioGRID) [PMID 29395067]; AIP (BioGRID) [PMID 29395067]; AKAP1 (BioGRID) [PMID 29395067]; ALDH18A1 (HPRD) [PMID 17000644]; ALG13 (BioGRID) [PMID 29395067]; ANKHD1 (BioGRID) [PMID 29395067]; APC (BioGRID) [PMID 29395067]; ARID5B (HPRD) [PMID 17000644]; ATXN2 (BioGRID) [PMID 29395067]; BANP (BioGRID) [PMID 25416956]; BCKDK (HPRD) [PMID 17000644]; BICC1 (BioGRID) [PMID 29395067]; BMI1 (IntAct) [PMID 34316702]; CACYBP (BioGRID) [PMID 29395067]; CAPRIN1 (BioGRID) [PMID 29395067]; CCDC138 (BioGRID) [PMID 29395067]; CCL3 (BioGRID) [PMID 33961781]; CDC37 (BioGRID) [PMID 29395067]; CDC5L (IntAct/BioGRID) [PMID 20467437]; CELF1 (BioGRID) [PMID 29395067]; CELF2 (BioGRID) [PMID 29395067]; CENPV (HPRD) [PMID 17000644].
FAM120C interacts with CEP131 (BioGRID) [PMID 29395067]; CEP192 (BioGRID) [PMID 29395067]; CEP85 (BioGRID) [PMID 29395067]; CHD2 (HPRD) [PMID 17000644]; CNOT1 (BioGRID) [PMID 29395067]; CNOT10 (BioGRID) [PMID 29395067]; CNOT2 (BioGRID) [PMID 29395067]; CNOT3 (BioGRID) [PMID 29395067]; CNOT9 (BioGRID) [PMID 29395067]; CPEB4 (BioGRID) [PMID 29395067]; CSDE1 (BioGRID) [PMID 29395067]; CSPP1 (BioGRID) [PMID 29395067]; DAZL (BioGRID) [PMID 29395067]; DCAF4 (BioGRID) [PMID 37689310]; DDX20 (BioGRID) [PMID 29395067]; DDX39A (BioGRID) [PMID 32393512]; DDX3X (BioGRID) [PMID 29395067]; DVL3 (BioGRID) [PMID 29395067]; EIF4ENIF1 (BioGRID) [PMID 29395067]; ESR1 (IntAct/BioGRID) [PMID 31527615]; ESR2 (BioGRID) [PMID 29509190]; ESRP2 (BioGRID) [PMID 29395067]; FAM120A (BioGRID) [PMID 29395067, 33961781]; FAM193A (BioGRID) [PMID 29395067]; FBL (BioGRID) [PMID 34079125].
FAM120C interacts with FBXW7 (BioGRID) [PMID 33658012]; FKBP4 (BioGRID) [PMID 29395067]; FUBP3 (BioGRID) [PMID 29395067]; G3BP2 (BioGRID) [PMID 29395067]; GARRE1 (BioGRID) [PMID 29395067]; GIGYF1 (BioGRID) [PMID 29395067]; GLE1 (BioGRID) [PMID 29395067]; GLMN (BioGRID) [PMID 29395067]; GRSF1 (BioGRID) [PMID 29395067]; HDLBP (BioGRID) [PMID 36244648]; HELZ (BioGRID) [PMID 29395067]; HNRNPA1 (BioGRID) [PMID 25324306]; HNRNPC (BioGRID) [PMID 33961781]; HNRNPH1 (BioGRID) [PMID 35271311]; HNRNPL (BioGRID) [PMID 28611215]; HNRNPU (IntAct/BioGRID) [PMID 26496610]; IBTK (BioGRID) [PMID 29395067]; ICMT (BioGRID) [PMID 29395067]; IGF2BP1 (BioGRID) [PMID 29395067]; IGF2BP2 (BioGRID) [PMID 29395067]; INO80B (HPRD) [PMID 17000644]; ISG15 (BioGRID) [PMID 16009940]; KIAA0753 (BioGRID) [PMID 29395067]; KIF1B (BioGRID) [PMID 29395067]; KIF7 (BioGRID) [PMID 29395067].
FAM120C interacts with LARP4 (BioGRID) [PMID 29395067]; LARP4B (BioGRID) [PMID 29395067]; LSM1 (BioGRID) [PMID 29395067]; LSM12 (BioGRID) [PMID 29395067]; LSM14A (BioGRID) [PMID 29395067]; LSM14B (BioGRID) [PMID 29395067]; MAGED1 (BioGRID) [PMID 29395067]; MARF1 (BioGRID) [PMID 29395067]; MCRIP1 (BioGRID) [PMID 29395067]; MCRIP2 (BioGRID) [PMID 29395067]; MEX3A (BioGRID) [PMID 29395067]; MIA3 (BioGRID) [PMID 29395067]; MIB1 (BioGRID) [PMID 29395067]; MOV10 (BioGRID) [PMID 29395067]; MYC (BioGRID) [PMID 35013218]; MYCN (BioGRID) [PMID 35013218]; MYO6 (IntAct/BioGRID) [PMID 29467281]; N4BP2 (BioGRID) [PMID 29395067]; NISCH (BioGRID) [PMID 29395067]; NUDC (BioGRID) [PMID 29395067]; NUDCD3 (BioGRID) [PMID 29395067]; NUP188 (BioGRID) [PMID 29395067]; NXN (BioGRID) [PMID 29395067]; NYNRIN (BioGRID) [PMID 29395067]; OFD1 (BioGRID) [PMID 29395067].
FAM120C interacts with OGT (HPRD) [PMID 17000644]; OTUD4 (BioGRID) [PMID 29395067]; P4HA3 (IntAct/BioGRID) [PMID 28514442, 33961781]; PABPC4 (BioGRID) [PMID 29395067]; PABPC5 (BioGRID) [PMID 33961781]; PAN2 (BioGRID) [PMID 29395067]; PAN3 (BioGRID) [PMID 29395067]; PARP12 (HPRD) [PMID 17000644]; PATL1 (BioGRID) [PMID 29395067]; PCM1 (BioGRID) [PMID 29395067]; PDRG1 (BioGRID) [PMID 29395067]; PHIP (BioGRID) [PMID 31753913]; PIBF1 (BioGRID) [PMID 29395067]; PIH1D1 (BioGRID) [PMID 29395067]; PIK3C2A (BioGRID) [PMID 29395067]; PJA2 (BioGRID) [PMID 29395067]; PLEKHH2 (BioGRID) [PMID 29395067]; PPP1R10 (HPRD) [PMID 17000644]; PPP1R13B (BioGRID) [PMID 29395067]; PRC1 (BioGRID) [PMID 31586073]; PRMT1 (BioGRID) [PMID 29395067]; PRRC2A (BioGRID) [PMID 29395067]; PRRC2B (BioGRID) [PMID 29395067]; PRRC2C (BioGRID) [PMID 29395067]; PSMA1 (BioGRID) [PMID 29395067].
FAM120C interacts with PTBP3 (BioGRID) [PMID 29395067]; PTPN14 (BioGRID) [PMID 29395067]; PUM1 (BioGRID) [PMID 29395067]; PUM2 (BioGRID) [PMID 29395067]; PURG (BioGRID) [PMID 33961781]; R3HDM1 (BioGRID) [PMID 29395067]; R3HDM2 (BioGRID) [PMID 29395067]; RAF1 (BioGRID) [PMID 36244648]; RAVER1 (BioGRID) [PMID 29395067]; RBAK (HPRD) [PMID 17000644]; RBM20 (BioGRID) [PMID 29395067]; RBM39 (BioGRID) [PMID 28302793]; RBMS1 (BioGRID) [PMID 29395067]; RBMS2 (BioGRID) [PMID 29395067]; RC3H1 (BioGRID) [PMID 29395067]; RC3H2 (BioGRID) [PMID 29395067]; RET (BioGRID) [PMID 29395067]; RNF123 (BioGRID) [PMID 29676528]; RNF214 (BioGRID) [PMID 29395067]; RPAP3 (BioGRID) [PMID 29395067]; RREB1 (HPRD) [PMID 17000644]; RSBN1 (HPRD) [PMID 17000644]; SAMD4B (BioGRID) [PMID 29395067]; SEC16A (IntAct/BioGRID) [PMID 26496610, 29395067]; SEC23B (BioGRID) [PMID 29395067].
FAM120C interacts with SECISBP2 (BioGRID) [PMID 29395067]; SKIC2 (BioGRID) [PMID 29395067]; SMG1 (BioGRID) [PMID 29395067]; SMG5 (BioGRID) [PMID 29395067]; SMG7 (BioGRID) [PMID 29395067]; SMG8 (BioGRID) [PMID 29395067]; SMN1 (BioGRID) [PMID 29395067]; SMN2 (BioGRID) [PMID 29395067]; SP100 (BioGRID) [PMID 31753913]; SPNS1 (BioGRID) [PMID 29395067]; SPTBN1 (HPRD) [PMID 17000644]; SSX2IP (BioGRID) [PMID 29395067]; STAU1 (BioGRID) [PMID 29395067, 36232890]; STAU2 (BioGRID) [PMID 29395067]; STIP1 (BioGRID) [PMID 29395067]; STT3A (BioGRID) [PMID 29395067]; SUMO1 (IntAct/HPRD) [PMID 17000644]; SYNCRIP (BioGRID) [PMID 29395067]; TAB1 (BioGRID) [PMID 29395067]; TBC1D2B (BioGRID) [PMID 29395067]; TCHP (BioGRID) [PMID 29395067]; TDRD3 (BioGRID) [PMID 29395067]; TFCP2 (IntAct/BioGRID) [PMID 21516116]; TIAL1 (BioGRID) [PMID 29395067]; TLR6 (HPRD) [PMID 17000644].
FAM120C interacts with TNRC6A (BioGRID) [PMID 29395067]; TNRC6B (BioGRID) [PMID 29395067]; TNRC6C (BioGRID) [PMID 29395067]; TOP3B (BioGRID) [PMID 29395067]; TPGS1 (BioGRID) [PMID 29395067]; TRIM66 (BioGRID) [PMID 31753913]; TRIM67 (BioGRID) [PMID 36215168]; TSG101 (BioGRID) [PMID 29395067]; TTC4 (BioGRID) [PMID 29395067]; TUT4 (BioGRID) [PMID 29395067]; UBAC2 (BioGRID) [PMID 29395067]; UBAP2L (BioGRID) [PMID 29395067]; UBE2O (BioGRID) [PMID 36273042]; UPF1 (BioGRID) [PMID 29395067]; USP54 (BioGRID) [PMID 29395067]; USP7 (BioGRID) [PMID 36243803]; WDR33 (HPRD) [PMID 17000644]; WRAP73 (BioGRID) [PMID 29395067]; YBX1 (IntAct) [PMID 25497084]; YTHDF1 (BioGRID) [PMID 29395067]; YTHDF2 (BioGRID) [PMID 29395067]; YTHDF3 (BioGRID) [PMID 29395067]; ZBTB18 (IntAct) [PMID 35800763]; ZC3H7A (BioGRID) [PMID 29395067]; ZC3HAV1 (BioGRID) [PMID 29395067].
FAM120C interacts with ZMYND11 (HPRD) [PMID 17000644]; ZNF174 (HPRD) [PMID 17000644]; ZNF317 (HPRD) [PMID 17000644]; ZNF592 (HPRD) [PMID 17000644]; ZNF687 (HPRD) [PMID 17000644]; ZNF768 (HPRD) [PMID 17000644]; ZSCAN12 (HPRD) [PMID 17000644].